Organism: Homo sapiens
Source: ChEA3 tissue library, fibroblast
Content: genes co-expressed with the factor in samples of this tissue

Co-expressed genes (300):
NACA4P, BAIAP3, RPS28, CASKIN1, RP11-290O12.1, PRICKLE4, IL18BP, UBALD2, LCMT2, RPS27A, FOXP3, RSPH9, GCC1, UQCRB, RP11-574K11.31, MGMT, MEA1, MMACHC, TXNL4A, TMEM223, RNF187, RAB13, P2RY11, SERF2, ZBTB7A,
PAQR7, RPL34, CABP7, RP11-90H3.2, GSTM5, PTCD1, NENF, MSRB2, DDTL, RNASEK-C17orf49, RP11-179A10.2, ZNF602P, SLA2, TBC1D3I, MRPS21, MAMDC4, TIMM13, UPF3AP2, HMGB1P20, AGBL5, CTD-2192J16.22, RFXAP, POLR2J, PGRMC2, PSMD8,
CHTOP, RP11-734E19.1, UBE2J2, ATP5MG, FTH1, CETN2, ANP32B, UBE2R2, RP11-330M2.4, EIF5AL1, PIK3CD, TMA7, NDUFS6, CCR10, UBXN11, RP11-324H7.1, BLOC1S1, DDA1, NMT1, LILRA4, RP11-700P18.2, NUPR1, GPATCH4, STK16, RGS16,
GGACT, COX19, STIMATE-MUSTN1, HOXD11, RP11-172F4.2, RP11-124L9.2, PRKAR2A, TBCA, FSCN3, MXD4, RAD9A, COX5B, SNX22, CTC-479C5.12, ATP6V1C2, IFT57, POU2F2, TUSC1, RP11-484L7.1, HMGB1P5, CIAO3, RPL36A, RP1-153P14.3, PDAP1, CLCN2,
ANAPC16, CNNM2, BRF2, IRF2BPL, MXD3, SMIM10L1, CFD, UQCC3, HPCA, TSEN34, COXFA4, NCALD, FUZ, MCMDC2, RPL37A, TMEM98, IER5L, CHCHD1, ATP5F1E, GRIN3B, PPP2R5D, LTO1, RNF121, PPT2-EGFL8, PHLDA3,
COX20, RP1-66C13.4, WDR13, CBARP, POLE4, COX17, P2RX5-TAX1BP3, ROS1, COX7B, SERF1A, CHST12, XXBAC-BCX105D18.9, AC104306.1, SIL1, ZMAT2, HEBP2, RP11-425L10.1, DMAC1, GADD45GIP1, STC1, TKFC, RPEL1, CKS1BP3, CFL1, DNAJC30,
RBX1, PLAC9, ADI1, B3GNT4, CDKN1C, RP3-445O10.1, MRPL57, DUT, IFT22, RP11-468E2.2, PNRC2P1, SMDT1, BRICD5, GPR37L1, LRTM2, TUSC2, DNAJC15, TOMM7, CAPN12, AP000568.2, POLR2E, PFDN4, LSM3, UQCC5, PHOX2A,
POLR2L, PIN4, NPRL3, ARL3, SDHAF2, OTUD5, WBP11P1, BRK1, SNRPB2, OSBPL6, RPSAP48, RP11-350E12.6, GPS2, RP11-130L8.3, ELOB, C1D, UBE2S, GTF2H5, PHLDA2, GATC, UQCR10, NTMT1, CETN3, AL928654.7, TMEM53,
SLC60A2P1, USP9YP5, PTMA, LMO4, CFAP410, RPL17-C18orf32, ARF3, HOXC9, C8orf82, HS3ST3A1, JMJD8, ZNF302, FBXO40, RP11-552F3.12, LRRC69, ARMC10, MESP1, SOD1, RHEB, NFATC4, C1orf21, RPS23, ALKBH7, EMC3, THY1,
UQCR11, CAMP, RP11-65E22.2, PLEKHA3, PSMF1, FDX2, PCSK7, YIPF2, ZNF696, CCDC25, TRNP1, CTC-559E9.6, TMT1A, TOLLIP, GMFB, RPS19P3, CISD3, NDN, BLOC1S4, A1BG, HDDC3, MRPS14, TOMM22, ATP5MC3, C22orf39,
UQCRFS1, SEM1, ANKRD9, CENPP, FOXD2, CTB-47B11.1, SUPT4H1, UBE2I, GRIP2, TAF10, ZNRF1, DND1, SLC49A3, RHCE, ZACN, USP8, NABP1, CHRNE, JMJD7-PLA2G4B, RNASEH2C, EID2, RPS26, HMGN1P34, TIMM8B, ATOX1,
ELOC, NDUFA6, ZNF44, AK1, SOX12, RPL10AP6, ECI1, UBOX5, POMP, SNRPF, MMP24, CSTA, SNX31, NDUFA3, COA8, SYCE1L, CAMLG, MRPL17, EGFL8, GTF2E2, AC016831.5, UQCC2, SPOP, C1QTNF2, RAB4A

Transcription factor: ZNF428 (zinc finger protein 428)
